microRNA set: HINT2
Species: Homo sapiens
Database: miEAA, NPInter mature

microRNAs (35):
hsa-miR-3162-5p, hsa-miR-3175, hsa-miR-34a-3p, hsa-miR-22-3p, hsa-miR-30c-2-3p, hsa-miR-1909-3p, hsa-miR-1321, hsa-miR-149-3p, hsa-miR-30c-1-3p, hsa-miR-3064-3p, hsa-miR-520a-3p, hsa-miR-211-5p, hsa-miR-657, hsa-miR-138-2-3p, hsa-miR-423-5p, hsa-miR-4259, hsa-miR-490-3p, hsa-miR-204-5p, hsa-miR-218-1-3p, hsa-miR-4328, hsa-miR-3184-3p, hsa-miR-619-3p, hsa-miR-571, hsa-miR-513a-3p, hsa-miR-1306-3p,
hsa-miR-132-3p, hsa-miR-136-3p, hsa-miR-558, hsa-miR-4270, hsa-miR-525-3p, hsa-miR-4254, hsa-miR-4252, hsa-miR-212-3p, hsa-miR-6504-3p, hsa-miR-665
